Organism: Homo sapiens
Source: Harmonizome dataset COSMIC Cell Line Gene Mutation Profiles
Set type: cell line
Association: gene-cell line associations by mutation of gene in cell line
Measurement: gene mutation by data aggregation

Genes (1005):
MUC21, ATPSCKMT, TPP1, DISP1, TUBGCP2, STXBP5L, MZF1, GALP, LIN28A, OR5J2, FAM90A20, COPS7B, RGR, PDLIM1, IFNE, CYP17A1, SERPINA4, CCDC74B, TMPRSS11B, UBR4, BICDL1, NOS1, PCDH20, CDH10, CNTNAP4,
PDZK1, MAP3K4, DNMT3L, PRUNE2, STAB2, TRIM64B, RBL2, QRICH2, IRAK2, WWP2, NAA16, APP, WEE2, HSPA8, UBR3, OR13C8, LYSMD4, NCDN, NRAS, FIG4, IL7R, TNNI3K, CRISPLD2, LILRA2, SERPINF2,
CCND3, SORCS3, UGGT1, BTAF1, ESPNL, IQCE, PAH, CARD10, ZNF687, OR5T2, RPGRIP1, PCSK5, OR5B12, OR5D18, CNTNAP2, FMO3, ZSCAN1, DAB2IP, OR51B2, NOXO1, ITGBL1, FAM135B, ZBTB41, UNC5C, NPM1,
CTNNA2, SMAD4, RYR2, IKZF1, FLG2, STN1, GALNT17, ASTN2, NLRC5, ANKRD24, PLEKHH1, RGS2, MAGEB6, PLEKHA1, CACNA1E, CD163L1, PRRG3, RFNG, NRG3, PBX1, ABCA7, NPY2R, OPLAH, APC2, CEP78,
SMC1B, CCDC63, KMT2D, FGA, KRT15, CAPN6, TAS2R1, MTG2, SNX13, SLITRK4, CDH20, EHMT1, TNPO3, UGT2B11, FANCI, FNIP1, NAGLU, SLC9C1, PRR23C, GTF2A1L, OTOP1, ZNHIT1, SLC12A1, CEP120, SPATA31D4,
ZNF784, PRKCB, NDN, UTP20, DNAH7, SCN10A, NCAPD3, ZNF799, ZNF560, HOXB3, TTC14, ERAP1, ARL6IP4, PAK3, SLC26A11, ZNF609, CRAMP1, CST9LP1, SNTG2, USP24, CHST8, KRT39, HACD2, OR2A5, MYBPC1,
ERCC5, LRP2, DNAH6, SLC14A2, NBEAL2, UPF1, ZNF134, SMYD4, NR6A1, OR8H2, HOXA1, DTNB, DCAF5, C2CD3, PCSK4, UNC13C, MEIS1, ZNF107, PSG5, SEZ6L, USP6, DGAT2, CRNN, PABPC5, SLC38A10,
TP53, KLHL41, RIMS2, PLA2R1, CIDEA, OR4K13, LRP1, PPAN-P2RY11, MROH2A, HOXD13, TMPRSS4, NIPAL4, PDE4DIP, PLCL1, FICD, SETD2, DCAF6, TBC1D17, SFMBT2, FAH, TMEM63C, DPYSL5, ZNF229, RELN, OR5K4,
NEK5, METTL4, ERBB4, CADM3, MAP1LC3C, GNPTG, RASSF1, MB21D2, NLE1, CBLN2, RFTN2, DTX1, IFT122, GBP6, PDE8B, ZNF106, IQGAP2, FSIP2, H2BC3, KCND2, CRY1, TMPRSS11A, MAST1, P2RY11, HSF5,
ZNF573, GPC5, CYP46A1, EWSR1, GPC4, SPINK5, CEP63, MATCAP1, MUC3B, MMAA, TNS3, NXPE2, LIMCH1, KRT76, NEUROD6, CCKAR, OSTM1, POFUT3, TTC28, BMP5, OTUD7A, ALK, ROS1, FAT3, ANK1,
MDGA2, NBPF14, OR5D13, CHTF18, MAP4, FAT2, BRWD3, DCHS2, DNAH8, SORCS1, SDS, CELF2, CCDC85A, POTED, CAPN15, CCDC30, DNM3, TAB2, TRPM4, ERV3-1, GPATCH8, DYNLT4, UNC80, EBF4, GMFB,
PLCD1, PLOD2, ACBD5, CSMD1, STX18, KY, ZNF695, LRRIQ3, ZNF160, TTC23, PDE2A, HGF, CEP128, FAM169BP, NBPF10, TRAPPC6A, NR1H4, OR5T3, DPYD, PKHD1L1, MUC17, KIF20B, MUC3A, ERICH6, TTLL5,
RBM19, PTGER2, LHX6, MAGEB16, PRDM11, MMP28, MYH11, MACC1, SFXN2, BBS9, KCNK1, APC, MARF1, S100B, KRT85, PYHIN1, IGF1R, OR2H2, LAX1, SNPH, LAMA3, CNGA2, CD209, HAL, SYNM,
TRPV5, TRIM48, HTR1A, LRFN2, KIF13B, SERPINA6, SEPHS1, ELAVL2, GRIN1, DUSP26, CAMSAP1, NRXN2, TSPOAP1, CER1, OR8K1, FGD6, AKAP8, SALL3, INPP4A, RXFP3, FRMPD1, ELMOD1, LHPP, MUC4, GRM7,
PPFIA4, SLC66A1, MEOX2, NPY4R, IFNA6, RFC3, SLITRK1, LRRTM1, ZNF598, BCAM, ZEB1, PHF20L1, CYP19A1, KCNK5, NMRK2, COG3, TRIM56, P2RX3, SPTBN2, ZNF181, MCCC2, KIAA1614, ANGPT2, ACACB, GARIN4,
ACAD8, NALCN, FAM107A, ADCY2, WBP1, KANK4, ZDBF2, PREB, KLHL38, SLC4A11, ACVR2B, KCNJ5, CD36, ADGRG4, IL13RA2, PNMA8B, SUMF2, TRIM67, RAF1, SELENBP1, PHKG1, MCM6, ENO4, ERBB2, ZCCHC12,
CLCA1, LRRIQ1, THAP5, RAB11FIP4, KCNH8, EFCAB5, NRG2, TMEM25, SERINC1, NTNG1, OR51B4, ZNF585B, FMO5, CHML, KRTAP29-1, ZSWIM6, EPHA8, CEP290, MKNK2, ABCA13, KRT83, CCDC57, ZNF470, MTTP, SUSD2,
OR1F1, PAFAH1B3, SLC9C2, MGAM, OR13C5, URB1, NAA25, ARPP21, ITGA8, TECPR1, ATRNL1, IFNAR1, OR7A2P, NCOA1, FAM47B, PIGT, PLEKHS1, GJA10, PAGE4, PCDHB1, SEC24D, ZNF639, BCOR, FASTKD3, LRIT1,
PTPRD, RNF20, ATF7IP, EP400P1, COL3A1, RFC4, KRTAP1-5, ZNG1C, KLHL1, MYH7B, RAPGEF2, ASB2, PPP2R2B, GREM1, RAB3C, LYPD4, MSH3, MAP7D3, CNTRL, ADAMTSL3, SUSD4, PRSS57, PAK5, NHLH1, ZFHX3,
FREM2, MYOT, CPNE8, NIN, TANC1, SRRM1, ABI3BP, PLEKHG1, FZD5, LRRC37A2, ZNF292, CCNB2, ZNF180, COPS9, ABHD4, ZNF343, P4HB, FEZF1, VPS13D, PPM1D, SAMD7, ZNF57, GPRC5C, MYEF2, GLI1,
NAXE, OAS2, TEP1, SPAG1, SPTLC1, TET2, AFF1, CCL3, CDO1, DYNC1H1, IGSF9B, CDH11, PNPLA7, GBP5, ABCA10, PARP8, NFATC4, SLC25A13, COQ3, CPSF3, HABP2, GAB2, ALDH1B1, CD5L, LRCH1,
KCTD19, OR10G8, SH3RF3, SCYL1, BARHL2, TRIM58, LETM1, SPAG17, FAM161A, TEAD1, SCN1A, FLNC, TCEAL6, CALN1, AGL, PSG4, FGD5, VPS11, HTR3A, MICU1, AP2B1, OR5H6, SMARCA4, GNPTAB, COG1,
GRIN2B, ABCA2, EP300, FAM47A, CPB1, USH2A, MYO18B, STARD10, KDM5B, CSTL1, SPATA31D1, ASPHD2, ZNF618, SEMA6D, DCC, PTPRZ1, DIRAS3, SLC6A15, FAM111A, PTPN21, OR4A16, ADAM12, ZNF716, TBC1D30, AMOT,
RP1, DCAF12L2, GRM8, CPNE4, SVEP1, SLC45A2, PLCL2, CHI3L1, POLR3A, DCTN1, DZIP3, PLXND1, TRPM6, ERMN, FOXD4, FOXC2, COL23A1, PEX5, OR4C46, SLC22A10, THEMIS, SCAF11, TTBK1, PCDHB10, MMP12,
MX2, SDCCAG8, ZP4, ITGAX, MKI67, GPR107, MROH2B, KAT6A, THG1L, MYBBP1A, H2AC6, GUCY2F, MC3R, KCNJ3, SLC24A1, CERS4, CT47B1, CARS1, PLD1, TENM4, PCDHA3, COLGALT2, ESYT1, UBR2, PNN,
BOD1L1, ISM1, TAT, SEC61A2, FBXO39, POM121L12, PNLIPRP3, GRIN3B, OR4D6, ADGRL3, DDX51, MGA, AHNAK, OR2T10, EEA1, TLR4, FZD7, CACNG3, HLA-C, ADCY4, MCC, OTOGL, MPPED1, ZNF507, ACP1,
UVSSA, GABRA6, UNC5A, DPF2, PRUNE1, LRP1B, OR4F15, MCMBP, DCTN2, FUT8, GCNT7, QTMAN, OPN4, SMYD1, POM121L3P, NRDC, KIAA0825, STYXL2, UNC13B, SLC22A23, NAP1L1, OR3A3, SLC3A1, HIVEP2, LAMP1,
STK33, ALDH16A1, RPL10L, PCDH7, SRGAP2, PLA2G12B, TES, IQCF2, NF1, GAD1, WDR17, TUBE1, KCNQ5, SPN, VWCE, ARHGEF26, NFATC1, TTC39B, FPR2, NISCH, SEC23B, ADGRV1, YY2, BTN2A1, SCN3A,
KIF11, CHD5, KCNMA1, ZNF419, OSBPL11, GPA33, SALL2, USP45, CTCFL, CDH23, COL15A1, XK, LSS, CGN, TRIM47, HACL1, N4BP3, RAD54L2, TMEM176B, ACRV1, PHYHD1, SMAD6, HYDIN, RBM42, OR8K5,
USP36, DPP10, APOBEC3F, TAF1L, RND1, CLCN4, SUPT7L, ARHGAP19, IL17B, PRKAG2, UACA, ZNF280A, CEP72, RCC1, CMTM5, TRIP11, LARS2, KMT2C, THSD7B, THRA, DLG1, ICE1, VSIG4, NDST4, DISC1,
KIF17, PCDHGB1, FARP2, PAX4, OR2W3, KATNIP, H3C13, CBX2, PSMC1, SMG1, CGNL1, FCGBP, CALCRL, SLC9A3, GABRG3, WDR72, NUDCD3, CSMD3, OR2W1, MAGEC1, CNTNAP5, PREX1, XPNPEP2, B2M, TXNDC11,
SCN11A, KCNC4, NAP1L2, ZNF311, RTKN, KIF24, ZNF587, PCDHAC2, TCEAL3, KIN, USPL1, PTPN6, PRKG2, ATP2B3, PCDH15, KIF19, BAIAP2, LUZP1, MARCHF8, THSD7A, STT3A, ADGRB3, TDRD7, SYT13, STON1-GTF2A1L,
SLC8A1, ARHGAP27, SULT1B1, ICE2, SI, OR5D3, DNAH14, PLEKHG3, MYH1, OTOS, NEB, BRDT, NEURL1, NXPE3, OR5L2, OR9G1, CFHR5, TAS1R2, SMARCA1, AURKC, KIAA1586, DENND1B, FBXO5, WDFY4, ZAP70,
EPN1, TRIM16L, HAS1, NXPH3, DOP1B, RRP12, PSG9, TEX101, ORM2, ITSN2, ZFHX4, MRPL38, SETDB2, FNDC1, IRX5, ARHGEF12, GALNT13, SLC41A2, UBQLN2, TNP2, ZNF679, MRE11, FHIP2A, EPN3, CPXM1,
C6, PDE11A, KPRP, NGFR, NAV3, HAVCR1, H1-3, AGMO, AGO1, UTP6, CFAP97, DNAH12, DNAJC13, ACKR1, KRT8, ASIC4, TSC2, ZNF680, COL5A1, ADSS2, HNRNPK, LINS1, DPF3, IL23R, HMCN1,
GCN1, LRIG1, U2AF2, ZFP36L2, SHD, SOBP, SLC6A13, ZNF667, FMN2, OBSCN, MAP2, NAALADL2, GOLGA6D, COL11A1, TTN, PRMT6, DYNC1I2, MMP8, LZTS1, SECISBP2, GTF3C1, PLIN4, CFAP58, NELFA, FLNB,
RGS6, BICDL2, GPR141, ACOT11, HLCS, SLC6A3, CUBN, FOXN1, HERC1, JPH2, FLT4, OR4C6, ZBBX, DNAH9, MLXIPL, AQP4, AP4B1, COL6A2, ADAMTSL2, PCNX2, OCM2, AMTN, AMACR, PRR23B, CCDC88C,
TG, KIF21B, OVCH2, SORL1, GCSAM, GDPD4, POMC, TTC21B, REG4, GIN1, VWF, MYO7B, SCUBE1, DNAH17, HSP90AA1, RXRG, KLHDC7A, HS3ST5, FBXO30, PVRIG, ODAD2, MYH9, SGSM3, FCGR2A, PDGFRA,
CCDC117, LRIG3, SKP2, PKD1, DIS3L, ZPLD1, ANO6, ATP6V1B1, MYBPC3, USF3, ICAM2, NOP58, RBM4, GASK1B, ABCC9, JMJD7-PLA2G4B, BACH2, MYLK, HPS3, PTPRN2, OR2B11, CCDC39, PORCN, DLL3, CUL5,
GRIA1, REEP6, AKNA, PTGS2, FKBP8, SLC39A12, CAMKK2, ZNF257, SEMA3D, DOCK2, SNUPN, FGF12, VPS36, SYNDIG1, ADK, PBXIP1, LAMB1, HECW1, EYA4, SF3B1, TACC1, ORC4, MED1, MTR, MAOA,
UBAP2, KRTAP6-2, ATG16L2, MAPK8, SLC12A8

Gene list: NCI-H2135
disease: non-small cell lung cancer (Cell Line Ontology, CLO_0008057)
